# NCI-H2122

Organism: Homo sapiens
Source: Enrichr library DepMap WG CRISPR Screens Broad CellLines 2019
Set type: genes whose CRISPR knockout reduces the fitness of a cancer cell line
Resource: https://depmap.org/

Genes (322):
AAAS, ABCD4, ABCG1, ABHD17A, ABR, ABT1, ACD, ACOT12, ACTG1, ADAT3, ADSS2, AHCYL1, AKIRIN1, AKR1C1, ANKRD11, ANP32A, APOC1, ARF6, ARID1A, ARID2, ARID3A, ARSA, ATIC, ATP5F1A, ATP5MG,
ATP5PB, ATP6V0D1, BACC1, BCCIP, BCL9L, BIRC6, BLTP2, BOLA2, BORCS8, BPTF, BRD1, BRD2, C19orf25, C1orf74, C1QTNF9B, C3orf38, C8orf88, CAD, CARM1, CASC3, CCDC78, CCND3, CCNG1, CD2BP2, CDC42SE1,
CDCA3, CDH15, CDK4, CEACAM6, CENPP, CEP68, CHAMP1, CHLSN, CHRND, CIRSR, CLPS, COP1, COX19, CRK, CRTC2, CRTC3, CS, CSH2, CTDNEP1, CUL7, CYP27B1, CYP4F11, DAXX, DCAF15, DCAF4,
DDX39B, DERL2, DET1, DIDO1, DLD, DLG5, DNAJA1, DOLPP1, DPF2, DPY30, DVL1, EAF1, EFR3A, EGLN2, EGLN3, EHBP1L1, EIF2AK4, EIF3J, ESPN, EXOC2, EXT1, EXTL1, FAAP20, FANCF, FANCM,
FASN, FCGR1BP, FDX1, FGFR1OP2, FGFRL1, FOXA1, FPGS, FSAF1, FZD5, GCSH, GDE1, GET4, GGT1, GLRX3, GNAQ, GOLGA6L10, GOLGA6L6, GPR137C, GPX2, GRHL2, GTF3C3, GUCA2A, H2AC14, H2AC18, H2BC18,
H2BC21, HAPLN2, HDAC4, HNF1B, HNRNPA0, HNRNPA2B1, HRAS, HSPA8, IER3IP1, IGF1R, IHO1, IL12RB2, ILK, INO80B, INS, IRF2BPL, IRS2, JPH4, KCNK13, KIAA0586, KIDINS220, KIF20A, KIF2C, KIFBP, KLF5,
KMT2D, KRTAP10-9, KRTAP4-7, LCE2A, LCE3A, LCMT1, LEMD3, LGALS3BP, LGR4, LIMS1, LINC02875, LRP5, LST1, LTB4R2, MAFK, MAPKAP1, MARCHF9, MARCKS, MCRS1, MDM2, MEAF6, MEMO1, METTL23, MEX3A, MIB1,
MINDY2, MMAB, MMACHC, MOK, MPZL1, MRPL51, MTR, MUS81, MXRA7, MYCBP, NDUFA9, NDUFS3, NFE2L2, NFKB2, NGDN, NKX2-5, NOA1, NOCT, NPIPA5, NPIPB5, NPM3, NSMCE4A, NUP58, ODR4, OGDH,
OGFOD1, OGFR, OR2A1, OR4N2, OR8A1, OSBP, OST4, OTX1, PABIR1, PAGR1, PAICS, PARN, PCYT2, PEF1, PEX11B, PFAS, PIGM, PIGS, PIK3CA, PMM2, PNISR, PPP1R3E, PPP2R2A, PPP2R5C, PRR7,
PTAR1, PTTG1, QRICH1, RAB10, RAB11A, RBIS, RBM18, RBM33, RBM34, RHEB, RNF123, RNF146, RPIA, RPL13A, RXRA, SAP130, SCRT1, SET, SETD5, SGPP1, SLC25A11, SLC26A10P, SLC2A1, SLC35B2, SLC4A5,
SLMAP, SLX9, SMIM12, SOCS3, SPDYE1, ST20, STRA13, STUB1, STX4, STXBP3, SUCO, SUDS3, SYNCRIP, TADA1, TEAD3, TEPSIN, TFAP4, TGIF1, TLCD1, TMEM167A, TMEM183A, TMEM190, TMEM230, TMEM240, TMEM64,
TMEM97, TOX4, TRIM49C, TRIP12, TRIT1, TRNP1, TSC2, TSC22D2, TSPAN4, TTBK1, TVP23C, TYMS, UBA6, UBE2C, UBE2O, UBE2Q1, UBE4B, UBIAD1, UCHL5, UMPS, UPF3A, UPK3BL1, UQCC1, UQCC2, USE1,
USF1, USP17L5, UXS1, VCPIP1, VKORC1L1, VPS39, VPS54, WDR48, WDR83OS, WHAMM, WLS, WWTR1, XYLT2, ZBED4, ZBTB7A, ZFP36L2, ZFR, ZKSCAN5, ZNF133, ZNF205, ZNF511, ZNF835
